Gene list: SUDHL5
Species: Homo sapiens
Database: Harmonizome dataset CCLE Cell Line Gene Expression Profiles
Set type: cell line
Association: gene-cell line associations by differential expression of gene across cell lines
Measurement: gene expression by microarray

High expression (749):
RGS13, PAFAH1B2, METAP2, TRMT10A, MRPS31, LINC00852, DDX3X, NCBP1, CHAF1A, LOC100133039, MAST2, CLSPN, CBFB, EIF4E, IMP4, EYA3, CALHM1, HAO2, ARL5A, RFC3, AP1AR, NLRP14, ESR2, POU2F2, DCAF1,
TNFSF11, TCTN1, B3GLCT, DCK, MCM6, ZPBP2, DNMT1, KBTBD8, MRPL51, TMEM38B, CDC25A, BICDL1, BUD13, AFMID, PTPRJ, DCAF12, TRANK1, AICDA, BOD1L1, TCF3, MOB3A, RBM14, SGPP1, ZNF215, POLR2D,
CUL3, CARNMT1, HNRNPC, HNRNPDL, SP3, ACTR3, DARS1, CSK, FANCB, VGLL4, CNTRL, SGO1, NUP58, WAPL, RBL1, PROX2, MYBL1, ITGB1BP2, RHOBTB2, ZNF106, ZNF804B, SWAP70, CADPS, SPATA46, DNAAF4,
POLQ, POLA2, MSH6, NFATC1, TRAJ41, GGA2, DMXL1, SRSF10, VCPIP1, VAMP1, BTNL2, PPM1A, NSRP1, SPATA12, PPP1CC, COP1, COL4A3, MCM4, GNB3, IRAG2, SLC6A16, RANBP3, GNA13, USP34, LARP4B,
KCNN3, ADM5, WEE1, CEP135, SMAD9, PHAX, PTAFR, KLHL6, SCAF11, SNORA64, PCF11, SAFB, L3MBTL2, KLF12, SRRM1, API5, MAP4K1, BRCA1, ITPR2, CAAP1, SLC25A19, CRLF3, XCR1, IFNLR1, CARMIL3,
SERPINA9, AGTR2, PDS5A, RAPGEF6, WDR36, PPP4R3A, SIGLEC10, LOC284632, USP6NL, ACADM, IKZF3, HLA-DQA1, STK17B, NATD1, LOC100505622, IZUMO4, YTHDC2, SERPINB9, UBXN11, RASGRP3, CENPH, DEPDC5, MYBBP1A, SCN2B, GEN1,
HNRNPF, BCL6, MTMR12, PPTC7, B3GNT6, SENP1, FLJ21369, NDC1, FFAR1, PLIN1, H2BC14, FLJ13224, LOC100507006, GABPA, CIB3, NEIL1, LINC02909, CCDC141, CCNA2, PTPN11, FAM76A, EPS15, DOK3, NAA15, SIAH2,
GDPD5, ZHX2, BPNT1, MAPK10, BCL2L12, NAA50, OR7A17, LSM6, FGD6, ANKRD26, RNF8, CEP164, CPNE5, TMPO, RAB30, ZGRF1, MAGOHB, PEX5, KIF11, PIKFYVE, SMC1A, EP300, MTF2, NKTR, EIF5,
EWSR1, IGSF6, E2F5, ZSWIM8, RASGEF1B, IL4, OSBPL3, MSH3, MARF1, RPA1, S1PR2, NAV2-AS4, ZNF37BP, PTPRT, ELL3, YJU2, HLA-DOB, AKAP11, PARP11, CHI3L2, SPINK2, TXLNG, TASOR2, TSLIG1, GRB2,
ALKBH2, DMD, MFAP1, DNHD1, YAF2, RASSF6, TLR9, PRDM15, NCOA3, CCDC54, PDGFD, LIMD2, FOXO1, EHD3, HDAC7, AEBP2, POU2F1, EIF5B, AIM2, MAP3K7CL, INTS13, SNX20, MKNK2, TG, SNHG4,
UBE4A, PARN, LMO4, YY1, HAT1, POU2AF1, ADAMTS18, HMCES, TLK2, GDI2, WDR4, PDE12, TREH, PRKAR2B, SKA1, TAL2, HAUS8, PRPF40A, PTPN18, RBM38, CCDC69, MON1B, CPNE9, MARCHF8, TAAR3P,
MCMBP, RIPOR2, S100Z, FBXO33, TAF8, FANCA, NUCLEOLIN, DLEU2, SMARCAD1, HOPX, MCUB, ZBTB7C-AS2, LINC00487, SRSF1, PLEKHF2, DOT1L, CHMP7, PPP6R1, USP49, TBR1, PRNT, BEND4, RGS8, FCRL3, FGFR1OP2,
BIK, ATG3, POU6F1, MOB1A, PXT1, PCDHGC3, TANK, CDC6, PUS10, PAPOLB, KMT2A, RPAP3, GTSE1-DT, TERF2, C10orf67, NCAPH2, UGGT1, HNRNPH1, RUVBL1, SPMIP10, KDM5A, IRF3, XPNPEP1, PLCG2, SFPQ,
SNUPN, GRSF1, FANCD2, ZNF143, ENTPD4, KIF20B, C14orf39, CCNG2, HNRNPD, WDR76, LOC283693, BRS3, MCM8, SLC16A1, PA2G4, OGG1, PTPRC, LNPEP, LOC100507330, KAT6B, ANKRD17, ZNF318, BRCA2, FAM241A, PPM1G,
PPP2R3B, MCM3, GHRHR, DUSP2, G3BP2, CLASP2, KLRA1P, JAML, ANAPC5, SPRED2, FBXW2, PHF24, CACTIN, ARHGEF3, CD22, POLR1E, MCM10, MCTP2, GPR18, CD1C, MTA3, CAB39, NUP160, HYCC2, TAAR8,
RNF19B, FBXL7, ASTN2, PRSS58, STIM2, TAS2R3, MOB1B, HNRNPCL1, SREBF2, ATAD5, GMEB1, CD27, HK2, LPP, BIRC6, TPI1, NCOA5, SLC25A27, ARSF, IGHV1-46, CD1A, SMG1, CD69, BPTF, RALGPS2,
METTL14, YTHDC1, MCM5, SETD2, UBR5, CCDC85A, GON7, RFESD, PIGA, SRL, PHB2, P2RY8, SRSF2, ARHGAP11A, SLBP, RELB, DLG2, WBP11, ZNF384, NCKAP5, NOM1, FAM53B, G3BP1, RECQL, HDAC1,
AUTS2, SLF2, INTS9, STRBP, SH2B2, FCRL1, LENEP, PSMD9, DAZAP1, ENDOU, LINC03040, TAF4B, ZNF831, NFKB2, HSPA4, SLC71A2, RUNX3, CFAP299, LRRK1, PP12719, UBE2R2, CWF19L1, ATG2B, ANKRD13A, KCNJ3,
CENPC, TXLNB, ABCA11P, ADAM17, PXK, TOPBP1, FDPS, KCNC3, RAD54L, FCRLB, ZRSR2, ILF3, DHX15, GCSAM, CNOT2, TRAPPC10, RAD51B, TMEM131L, LINC00301, SRPK1, PLK4, TSKS, SUZ12, PALB2, LINC00324,
PIK3CG, TRAV13-1, NAA25, TOP1, LDHAL6B, LINC00862, ORC2, INIP, TCERG1, MS4A12, DZIP3, ZNF41, SMIM14, MYRFL, PDHB, RETREG1, KRTAP11-1, LOC339685, BCL2L11, P2RY13, ZNF324, ALOX5, OMA1, ATOSA, NLGN4X,
LOC440028, HTR4, NCAPD2, R3HCC1L, BCAS4, OSBPL8, BFSP2, SMAP2, SLC25A32, VEZT, SRSF3, LPXN, SNORD104, AMH, MS4A5, TRAC, TDP1, SERPINB12, DDX11, MTMR6, LOC100505685, ITPKB, MRPL44, VNN2, CLEC16A,
IGHV1-69, DNAJC14, ZNF717, BEST4, NCR3, CDC42SE2, DNAI7, PMCHL2, LTB, TMEM277P, SSRP1, ARFGAP3, PP2D1, AMFR, IGHM, DLGAP1, LAX1, SOCS1, ISLR2, IGHV1-2, PELI1, SEH1L, UPF2, ZBTB14, LDHAL6A,
IL10RA, SYNE2, TERB2, TTTY12, UBE2D3, ARHGAP44, APPL1, CDV3, INCENP, SETX, ZFX, OSBPL11, WDHD1, ASMTL-AS1, UBE3A, POU1F1, TBX22, LARP7, ACTRT2, MRPL4, ZNF107, AVIL, CHD3, TMPRSS11B, USP7,
DDI1, USP44, TFEC, SETD1A, ZC3H18, IL10, SNHG7, GRM7, SLC15A4, APLF, ZFP91, KCNK12, UBE2G1, IRAK4, KCNMB4, RUFY1, HNRNPH3, MYO3B, SLC30A4, RASGRP1, CRHBP, GLRA3, CDCA7L, EIF4EBP2, EML6,
AKAP4, RFWD3, BRWD1, NAP1L4, SMARCA5, RRM2B, RIF1, EPB41L4A, MLH1, KLLN, SNRPD3, CHUK, EIF3A, FKBP5, KMT5A, CPA6, ZFAND4, MYL2, ACSBG2, HMG20A, NOP14, MBD2, CHD4, PCED1B, ZNF589,
CAMK2D, RPL27A, TCOF1, KRT72, IFNG, CNOT9, E2F8, SHISA8, DERL3, MCM3AP, IFT54, TEX13B, GNL3, CCM2, USP30, GPR75, RPIA, GJA10, TTN, CORO1A, BLOC1S6, PER2, TEX10, WDTC1, FAM167A-AS1,
LPAR5, NAPG, DDX42, ATP6V1A, NFKBID, PPHLN1, LOC285593, RAD51, CD53, LOC283038, RRP1B, HEATR3, ARPP21, RBM6, RBM15, SMARCB1, IL40, TENT5D, PROSER3, AWAT1, DMC1, DMRT2, SIRT6, N4BP3, NUSAP1,
SLC7A10, IPO8, NAPSB, UGP2, DDX46, MS4A1, RGS16, CLEC7A, DNM1L, IGF2BP2-AS1, KHSRP, CENPM, CDK14, CXorf65, TGIF2, H1-6, TULP2, NEUROD2, DDX18, C1orf220, EEPD1, KDM5C, E2F1, TSR1, USP37,
ATXN2L, LMNB1, ZNF101, OR1Q1, AFF2, INO80D, SON, GPR52, WIPF1, STS, ATP6V0A2, CD79B, MED12L, TOP3A, OR5P2, HNRNPK, PUS7L, WFDC11, CD79A, RAD17, CCDC82, ARHGAP25, PARG, UBTF, RBBP4,
SNAP23, IQCB1, CYRIB, CCDC167, HRH2, CLPX, IER2, ATP8A1, KLHL18, CCDC88A, MED14, ZCCHC7, TRIM40, LOC100289092, DDHD1, C2CD3, IRF2, CFAP65, FBXO41, C4orf46, TCHP, PDK1, ARID4A, MC5R

Low expression (247):
GSS, HELB, VPS26B, PTTG1IP, NINJ1, CPD, ZNF621, HMGN3, HARS2, KIFBP, DYNLT1, B4GALT5, UBR3, PEX7, TSPYL4, AIG1, ZNF112, PGM3, PLOD3, GAPDHS, IFNGR1, CBY1, COX7A2, ZMAT2, DCTD,
TFG, KLHL21, CEP70, CDC42BPB, FNIP2, NPTXR, CHML, RNASET2, UCN2, BMPR2, P3H4, GRAP2, CHCHD6, CARD19, TTYH3, NOL4L, MRI1, DRC12, TMEM9, BTBD3, HPCAL1, HEXB, ANXA2, CYFIP1, CCDC112,
ENTPD6, C1orf74, ATRAID, KCTD21, SLC25A13, PCCA, GTF2IRD1, PYGB, NECTIN2, DNAL4, MSRB2, TM2D2, OPN3, TST, SLC39A1, CSTB, THNSL1, TCEAL9, PRDX4, LAMC1, SEPTIN8, EPHX1, NRBP2, ZNF32, OCRL,
MBOAT2, IGF2R, FBRSL1, LMAN2L, ANKRD9, YIPF6, SERINC1, SEPTIN11, PIGT, CTNNA1, MPST, TMEM184B, NME4, LRP5, LOC93622, CDC50A, CLIP2, ANO8, LZTFL1, ATP6AP1, CRTC3, RIPOR1, MAN1B1, NT5DC1, USP46,
TSPAN13, PLEKHH3, NEURL2, EPAS1, TMEM185B, FNBP1L, LAPTM4B, ZNRF3, CLTB, WFDC10A, SDF2, CD55, CTDSPL, ZYX, CRY1, ADCY9, PCDHB18P, HEBP1, SLC25A29, DCTN4, NMT2, ANXA2P2, SOX4, SLC35B1, CACNB3,
LGALS3, SGSH, TTC39C, PSG4, CHST12, PLPP5, RHBDF1, ADAM9, ERVW-1, UXS1, ACAT2, TMEM59, KDELR1, TMEM14C, CLCN2, POMGNT2, ETHE1, CYB5A, TMEM43, MICALL2, SLC2A4RG, MTERF2, BCAP31, MTSS2, TMEM187,
PREP, PHYH, RNF146, TCEAL1, MACF1, TCEAL4, USP27X, XBP1, WFS1, MESD, SLC66A3, PON2, ANKRD50, DPY19L4, FOXC1, FTL, NTPCR, VPS37B, RHOC, PNMA1, DEXI, CDH22, PLBD2, GNS, GRAMD4,
MIMS2, ERGIC3, ZNF618, RAB40B, PC, CERS6, NEIL2, TMEM179B, CRYL1, TMEM181, KIF1B, SLC67A1, MTLN, CDC42BPA, ACVR1, RYK, POMT1, CHST14, PRXL2C, ZNF629, PACS2, DVL1, ITM2B, ATN1, QSOX1,
TLCD1, LAPTM4A, TIGD2, RGS12, SSR2, CCDC50, CASKIN2, GINM1, EXT2, PROS1, ASAP2, SLC5A12, BLVRA, LPIN3, SLC35B3, PCGF2, LRP6, GOLM1, CAPN2, RNF11, ITM2C, RNF145, CCDC15, P2RX4, SQOR,
NOL3, TTC8, FADS1, RASAL2, FAT1, ACAD8, REEP6, DLG5, DUSP23, TBC1D12, ARMCX5, LOC100507507, CTTNBP2NL, PCBD1, STARD3NL, CNIH4, AGAP3, GRIN2D, SERPINH1, ETS2, HBP1, ZNF561
